Compound: Chrysophanol
Species: Homo sapiens
Database: DSigDB
Evidence: PubChem bioassay activity

Targets (4):
- VDR (vitamin D receptor): Potency 14.1254 uM; Potency 39.8107 uM
- AHR (aryl hydrocarbon receptor): AhR Potency (uM) 20.3775 uM; Potency 26.6573 uM
- NFE2L2 (NFE2 like bZIP transcription factor 2): Potency 10.6125 uM; Ratio Potency (uM) 12.8573 uM; Potency 26.6032 uM
- ALDH1A1 (aldehyde dehydrogenase 1 family member A1): Potency 12.5893 uM
